# MLX

Organism: Homo sapiens
Source: Harmonizome dataset NURSA Protein-Protein Interactions
Set type: interacting protein
Association: protein-protein associations by co-occurrence of proteins in complexes recovered using IP-MS
Measurement: protein complex by immuno-precipitation followed by mass spectrometry

MLX, MAX dimerization protein. The product of this gene belongs to the family of basic helix-loop-helix leucine zipper (bHLH-Zip) transcription factors. These factors form heterodimers with Mad proteins and play a role in proliferation, determination and differentiation. This gene product may act to diversify Mad family function by its restricted association with a subset of the Mad family of transcriptional repressors, namely, Mad1 and Mad4. Alternatively spliced transcript variants encoding different isoforms have been identified for this gene. [provided by RefSeq, Jul 2008] (NCBI Entrez Gene Database, 6945)

Genes (1):
ASAP2

Link: http://www.ncbi.nlm.nih.gov/gene/6945
